# protein localization to plasma membrane

Organism: Canis lupus familiaris
Source: Gene Ontology annotations
Aspect: biological process
Evidence codes: IBA biological aspect of ancestor; IEA electronic annotation; IMP mutant phenotype; ISS sequence or structural similarity

A process in which a protein is transported to, or maintained in, a specific location in the plasma membrane.

Genes annotated directly (5):
- KCNB2 (potassium voltage-gated channel subfamily B member 2): involved in, ISS
- RAB10 (RAB10, member RAS oncogene family): involved in, ISS
- RAB11A (RAB11A, member RAS oncogene family): involved in, ISS; IEA
- RAB13 (RAB13, member RAS oncogene family): involved in, IMP PMID:15096524
- RAB8A (RAB8A, member RAS oncogene family): involved in, ISS

Genes annotated directly: involved in, IEA (47):
A0A8I3NH79, A0A8I3PKQ4, ACTN2, ANK2, AP3B1, ATP1B1, CDH1, CRB3, DLG1, EFR3A, EHD2, EPHA2, EZR, FCHO2, FLOT1, GAK, GAS6, GPR158, IKBKB, INPP5K, ITGB1BP1, KAT2A, LRP6, MRAP2, MYO1F,
NHERF2, NKD2, PACS1, PALM, PIGW, PIP5K1A, PPIL2, PRKAA1, RAMP3, RAP1A, RDX, SCN3B, SLMAP, SMURF1, SPTBN1, TMEM88, TNF, TTC7A, TTC7B, ZDHHC4, ZDHHC5, ZFYVE27

Genes annotated directly: involved in, IBA (5):
- PALS1 (protein associated with LIN7 1, MAGUK p55 family member)
- PRKCI (protein kinase C iota)
- PRKCZ (protein kinase C zeta)
- PRPH2 (peripherin 2)
- ZDHHC23 (zinc finger DHHC-type palmitoyltransferase 23)

Genes annotated directly: involved in, IBA; IEA (24):
- RAMP1 (receptor activity modifying protein 1)
- PACS2 (phosphofurin acidic cluster sorting protein 2)
- C2CD5 (C2 calcium dependent domain containing 5)
- PKP2 (plakophilin 2)
- ANK3 (ankyrin 3)
- RAMP2 (receptor activity modifying protein 2)
- NHERF4 (NHERF family PDZ scaffold protein 4)
- FYB1 (FYN binding protein 1)
- HYCC1 (hyccin PI4KA lipid kinase complex subunit 1)
- HYCC2 (hyccin PI4KA lipid kinase complex subunit 2)
- FLOT2 (flotillin 2)
- PDZK1 (PDZ domain containing 1)
- NHERF1 (NHERF family PDZ scaffold protein 1)
- TSPAN33 (tetraspanin 33)
- WDR72 (WD repeat domain 72)
- EHD1 (EH domain containing 1)
- ANK1 (ankyrin 1)
- EFR3B (EFR3 homolog B)
- EHD3 (EH domain containing 3)
- EHD4 (EH domain containing 4)
- ZDHHC7 (zinc finger DHHC-type palmitoyltransferase 7)
- ZDHHC3 (zinc finger DHHC-type palmitoyltransferase 3)
- TMEM150A (transmembrane protein 150A)
- PRAM1 (PML-RARA regulated adaptor molecule 1)

Further genes annotated to more specific terms (36):
VPS35, SRPRB, SORL1, ARHGAP44, GGA2, CCDC88A, VAMP5, GGA3, RAB11FIP3, ATP6AP1, RILPL2, ARFRP1, GRIP2, ERBIN, LRRC1, BLZF1, TRARG1, GRIPAP1, SCRIB, GOLGA7, PHAF1, GOLPH3, GRIP1, RAB26, OPTN,
RAB7A, SYS1, LRRC7, GOLPH3L, SNAP23, GGA1, PREPL, RAB31, A0A8I3MNU4, TAX1BP3, NSF

Identifier: GO:0072659
Parent terms: is a protein localization to membrane; is a protein localization to cell periphery
Child terms with annotated genes: Golgi to plasma membrane protein transport (21); maintenance of protein location in plasma membrane (2); endosome to plasma membrane protein transport (16); protein transport from ciliary membrane to plasma membrane (1)
